Organism: Xenopus laevis
Source: Gene Ontology annotations
Aspect: biological process
Evidence codes: IEA electronic annotation; ISS sequence or structural similarity

Genes annotated directly (2):
- mapk8.L (mitogen-activated protein kinase 8 L homeolog): acts upstream of or within, ISS
- map3k20.L (mitogen-activated protein kinase kinase kinase 20 L homeolog): acts upstream of or within, IEA

Further genes annotated to more specific terms (2):
ccdc88c.L, fzd7.L

GO term: JNK cascade
A MAPK cascade containing at least the JNK (MAPK8) MAP kinase. It starts with the activation of JUN3K (a MAPK3K), which activates JNKK a MAP2K), which in turn activates JNK. The cascade can also contain an additional tier: the upstream MAP4K. The kinases in each tier phosphorylate and activate the kinases in the downstream tier. The JNK cascade is activated by stress signals, as well as by G protein-coupled receptors, growth factors, and cytokines, and results in cellular responses such as cell proliferation, cell differentiation, apoptosis and inflammation.
Identifier: GO:0007254
Synonyms: c-Jun N-terminal kinase cascade; MAPK8 cascade
Parent terms: is a MAPK cascade
Child terms with annotated genes: JUN phosphorylation (2)
